Organism: Mus musculus
Source: Mouse Genome Informatics, Mammalian Phenotype annotations of single-gene genotypes

Genes whose perturbation gives this phenotype (1):
- Nfatc1 (nuclear factor of activated T cells, cytoplasmic, calcineurin dependent 1): Nfatc1<tm1Glm>/Nfatc1<tm1Glm> PMID:9515964

Phenotype: absent pulmonary valve cusps
absence of the three fibrous triangular components and associated flaps of the pulmonary valve
Identifier: MP:0010604
Synonyms: absent pulmonary cusps; absent pulmonic valve cusps
Parent terms: is a abnormal pulmonary valve cusp morphology
